ATP6V1E1
Homo sapiens, miEAA, miRTarBase mature

microRNAs (33):
- hsa-miR-486-3p
- hsa-miR-4423-3p
- hsa-miR-6809-5p
- hsa-miR-1236-5p
- hsa-miR-221-3p
- hsa-miR-4765
- hsa-miR-3184-5p
- hsa-miR-423-5p
- hsa-miR-3125
- hsa-miR-3942-5p
- hsa-miR-449a
- hsa-miR-6743-5p
- hsa-miR-200c-3p
- hsa-miR-4688
- hsa-miR-18a-3p
- hsa-miR-3916
- hsa-miR-449b-5p
- hsa-miR-4708-3p
- hsa-miR-542-3p
- hsa-miR-6859-5p
- hsa-miR-200b-3p
- hsa-miR-4709-3p
- hsa-miR-34a-5p
- hsa-miR-4797-5p
- hsa-miR-16-5p
- hsa-miR-3910
- hsa-miR-548v
- hsa-miR-1-3p
- hsa-miR-6825-3p
- hsa-miR-4703-5p
- hsa-miR-6501-3p
- hsa-miR-34c-5p
- hsa-miR-429
